Organism: Drosophila melanogaster
Source: Gene Ontology annotations
Aspect: cellular component
Evidence codes: IBA biological aspect of ancestor; IEA electronic annotation; ISS sequence or structural similarity

Genes annotated directly (2):
- mdlc (midlife crisis): part of, ISS; IBA
- barc (barricade): part of, IBA; IEA

Genes annotated directly: part of, IBA (7):
CG13625, Mfap1, ncm, Cwc25, Sf3b2, CG15525, CG15084

Further genes annotated to more specific terms (27):
snRNP-U1-C, Prp18, CG4849, fand, SmB, CG7564, SmD1, CG8435, CG3198, LS2, Prp40, LSm7, CG12343, Sf3b1, U2af50, Prp19, sip1, Prp39, Sf3a1, CG1965, crn, snRNP-U1-70K, SmD3, SNRPG, Sf3a2,
CG14641, CG5986

GO term: U2-type spliceosomal complex
Any spliceosomal complex that forms during the splicing of a messenger RNA primary transcript to excise an intron that has canonical consensus sequences near the 5' and 3' ends.
Identifier: GO:0005684
Synonyms: major (U2-type) spliceosomal complex; major spliceosomal complex
Parent terms: is a spliceosomal complex
Child terms with annotated genes: commitment complex (6); U2-type prespliceosome (15); U2-type catalytic step 1 spliceosome (3); U2-type catalytic step 2 spliceosome (5); U2-type post-mRNA release spliceosomal complex (2); U2-type post-spliceosomal complex (1)
